microRNA set: UGGGUGC
Species: Homo sapiens
Database: miEAA, miRBase Seed family mature

microRNAs (1):
hsa-miR-6741-5p
